# PAX3 (paired box 3)

Organism: Homo sapiens
Source: ChEA3 tissue library, fibroblast
Content: genes co-expressed with the factor in samples of this tissue

Co-expressed genes (300):
IGLV3-21 PMEL PCSK5 CH17-60O17.5 MLANA TYR LINGO2 DAZ1 MOB3B SELE C2CD4B EQTN OFD1P11Y MITF IGLV2-5 SOX18 RP11-275A14.1 OS9 IGLV1-47 HLA-DRA USP17L21 IFT74 USP17L16P USP17L17 IGHVII-30-43
FDCSP IGLL5 MIA HLA-DRB3 USP17L20 HES5 MMRN1 EFNA1 TSFM EEF1AKMT3 IGLC3 HLA-DRB1 AGAP2 RP11-498E11.2 C9orf72 CCL21 ST6GALNAC2 ZNF239 CRTAC1 JUND ELOCP17 TSPAN31 CYP27B1 OFD1P5Y SH3TC1
USP17L19 IGKV3-15 GARIN3P1 ROPN1 IGHG1 AC004824.1 AC004824.2 MTCYBP2 CAAP1 RP11-182J1.11 CDH19 RP13-483F6.2 IGHV3-73 PLVAP AC008759.1 DEFB127 MROH2B RP11-241J12.1 ROPN1B ZNF667 TMEM89 RP11-95I19.1 MRPL57P3 DHX36 CITED1
UBE2Q2P8 USP17L14P ST13P4 RP11-177A2.5 RP11-313I2.6 RP11-144C15.1 MPC1L CDK4 CCL14 DNAJA4 CYCSP10 RP11-294C11.2 AC090154.1 NECTIN4-AS1 SLIT2 IGKC RP11-139E19.2 SNRPGP4 MTCO2P17 IGHV4-39 RP11-726G1.1 RP11-48L13.1 BOLA3P3 RP13-150K15.1 IGKJ4
AC138623.1 RP11-55C6.1 MTCO3P8 SLC9A6 VN1R82P IGHG2 ZNF528 AL645728.1 ELOBP4 CCDC57 IGHG3 IGLV3-9 PIGFP2 MTCO1P17 IGLV2-14 AC005086.2 IGKV1D-39 IGHV1-69 IGHV1-58 TFF3 IGKV3-20 IGHV1-24 IGKV2D-28 IGKV1-27 IGHV3-11
IGHV2-5 IGKV1-9 IGKV4-1 IGHV3-53 IGKJ1 IGLC2 USP17L9P IGHV3-49 RP11-463O9.1 IGHV1-2 IGHV3-7 IGKV3D-15 IGKV2-28 IGHV3-23 IGKJ2 TREML3P IGHJ4 IGHV1OR15-2 SYTL2 AC233755.2 ANKRD28 IGHV1-18 XKRYP3 RIPK4 IGLJ2
IGKV3-11 RENBP AC131263.1 AC141272.1 CDRT15P5 IGHGP AC008834.2 IGHV3-20 IGLV1-40 TRBV26OR9-2 SPP1 ACKR1 CCL23 ANKRD36 AC007347.1 SOX10 TAPT1 MBP ATP23 AL691477.1 NIT1 JUNB IGHG4 AC093826.1 CTD-2576D5.2
AC010287.1 PDCL ME2P1 IGKV1-5 SNRPGP15 ST8SIA6 DIRAS2 CTC-232P5.4 RP11-757C15.4 OR4A12P VN1R10P RP11-224O19.5 IGLJ3 ZSCAN26 AL353898.1 NOS2P3 LRMDA APOC1P1 RP11-529G21.3 FKBP4P1 CTD-2542C24.14 IGLV6-57 IGHV3-33 RPL38P1 CDH12
NFKBIA PLAA RP13-580B18.1 LRRFIP2 ARC TGM3 DPYD TRMT44 ANKRD36B INGX SLK ZFP36 IGKV1-33 BGLAP IGHV1-69-2 CH17-212P11.4 HES1 CD74 CEACAM22P ANKRD36C DUOX1 AL365202.1 PPP1R12BP2 IGHV4-59 MTCO3P20
OR10J4 RNF19A NR4A1 IGHJ5 HSPA1A IGHV3-48 SIDT1 NOTCH4 IGKV1-39 WDR91 RP11-102M11.1 SYCP1 HMGN2P22 WDR4 SPTSSA FOS ONECUT1 AC009060.1 WASHC4 CTB-134H23.3 VN1R76P BRCC3P1 CDIN1 RAMP2 METTL1
CLMN RP11-159D12.5 AC069542.1 COX7CP1 S100B USP17L10 NPM1P26 KHDRBS3 OR4D5 CTD-2568A17.1 BHLHE41 RP11-94P14.1 MZB1 RP11-1396O13.13 MTND5P30 CH17-60O17.11 IGHVII-44-2D RPL7AP11 AP000648.6 CTB-159G17.3 AC107081.1 OFD1P13Y CERT1 EEF1B2P3 GPR183
TXNP6 NR2F2 RASL10B DEFB126 USP17L2 TNFRSF14 NYAP2 SELP AC073657.1 RP11-624J6.2 SGK1 UBE2CP1 DCT FBXW10 RP11-339B9.1 ZNF826P RP11-87N3.6 SIRPD AHI1 SRSF11 RP1L1 ABCA5 CTBP2P1 AL354828.2 TMEM105
